Rab family mediated signaling pathway
Homo sapiens, Rat Genome Database Pathway Ontology annotations

Rab family mediated signaling pathways are involved in the regulation of intracellular vesicle trafficking. More than 60 Rab members bind to specific effectors to regulate all aspects of vesicular trafficking - from formation and transport of vesicles, to tethering and fusion with target membranes. Of note is that cytoskeletal rearrangements such as actin remodeling, a process regulated by the Rho family, have a role to play in vesicular trafficking.

Identifier: PW:0000159
Parent terms: is a Ras superfamily mediated signaling pathway
Evidence codes: ISO sequence orthology; TAS traceable author statement

Genes annotated directly (28):
- DENND4A (DENN domain containing 4A): TAS PMID:24598362
- ARPC5 (actin related protein 2/3 complex subunit 5): TAS PMID:20739464
- ARPC1B (actin related protein 2/3 complex subunit 1B): TAS PMID:20739464
- GDI2 (GDP dissociation inhibitor 2): ISO PMID:8188702
- ARPC4 (actin related protein 2/3 complex subunit 4): TAS PMID:20739464
- RAB5A (RAB5A, member RAS oncogene family): TAS PMID:17629673; TAS PMID:18171431
- RAB10 (RAB10, member RAS oncogene family): TAS PMID:17629673; TAS PMID:18171431; TAS PMID:18570632; 1 more
- LIMK1 (LIM domain kinase 1): ISO PMID:20739464
- RAB4A (RAB4A, member RAS oncogene family): TAS PMID:17629673; TAS PMID:18171431; TAS PMID:18570632
- RAB13 (RAB13, member RAS oncogene family): ISO PMID:24598362
- TBC1D4 (TBC1 domain family member 4): TAS PMID:17629673; TAS PMID:18171431; TAS PMID:18570632
- ACTR3 (actin related protein 3): ISO PMID:20739464
- CFL1 (cofilin 1): ISO PMID:20739464
- DENND4B (DENN domain containing 4B): TAS PMID:24598362
- RAB8A (RAB8A, member RAS oncogene family): TAS PMID:17629673; TAS PMID:18171431; TAS PMID:18570632
- ARPC2 (actin related protein 2/3 complex subunit 2): ISO PMID:20739464
- RAB14 (RAB14, member RAS oncogene family): TAS PMID:17629673; TAS PMID:18171431; TAS PMID:18570632
- RAB8B (RAB8B, member RAS oncogene family): TAS PMID:18570632
- ACTR2 (actin related protein 2): ISO PMID:20739464
- RAB11A (RAB11A, member RAS oncogene family): TAS PMID:17629673; TAS PMID:18171431; TAS PMID:18570632
- ARPC1A (actin related protein 2/3 complex subunit 1A): TAS PMID:20739464
- RAB3IP (RAB3A interacting protein): TAS PMID:24598362
- TBC1D1 (TBC1 domain family member 1): ISO PMID:24598362
- SSH1 (slingshot protein phosphatase 1): ISO PMID:20739464
- DENND1C (DENN domain containing 1C): TAS PMID:24598362
- DENND4C (DENN domain containing 4C): TAS PMID:24598362
- ARPC3 (actin related protein 2/3 complex subunit 3): TAS PMID:20739464
- RAB2A (RAB2A, member RAS oncogene family): TAS PMID:17629673; TAS PMID:18171431; TAS PMID:18570632
